Autosomal recessive spastic paraplegia type 59 ORPHA:401795
Homo sapiens, Enrichr library Orphanet Augmented 2021

Set type: genes associated with a disease
Resource: http://www.orphadata.org/

Genes (101):
SCAF11 FAM228B ROCK1 INTU CNOT2 POU5F2 TMEM212 PHIP ARID4A ZNF765 KRABD5 CCDC144A ZNF557 ZNF26 ALG11 ASH1L USF3 INTS6 GRAMD4P3 MAB21L3 AKAP9 TBC1D32 CENPC ATP9B CCDC186
GDPGP1 CFAP54 CFAP69 CLN5 MIPOL1 ZNF562 KPNA5 POLK GCC2 SFT2D2 BRD10 ARIH1 ZNF451 CCDC125 BRWD1 SPINK9 FAM241A ANKRD12 ZNF280D NIPBL THAP6 PLEKHA3 ADAM32 CHD9 WDPCP
ADAMTSL3 NOPCHAP1 KIN LCLAT1 ZNF292 BDP1 ASB3 SHPRH RPAP2 ZNF268 PUS7L RO60 KIAA1328 TBC1D8B RC3H1 C4orf36 REL HNRNPA1P54 NEDD4 CCDC122 VPS13B MTO1 ZNF383 ZNF791 PHF20L1
GDAP2 ZNF891 PPP1R12A BAZ2B AGO3 MBD5 ATAD2B PHC3 PGM5P2 USP8 NEMF TRIP11 ORC4 BLOC1S6 CEP350 FSIP2 ASTN2 BCLAF3 SLC35E3 HTN1 BOD1L1 ODF2L ARID4B REXO1L1P TRPM7
FRK
